# Pwp1

Organism: Mus musculus
Source: miEAA, TransmiR Transcription factors precursor

microRNAs (1):
mmu-mir-6236
